Organism: Sus scrofa
Source: Gene Ontology annotations
Aspect: biological process
Evidence codes: IEA electronic annotation

Genes annotated directly: involved in, IEA (4):
ATP7B SLC39A8 SLC11A1 SLC39A2

GO term: cadmium ion transmembrane transport
A process in which a cadmium ion is transported from one side of a membrane to the other by means of some agent such as a transporter or pore.
Identifier: GO:0070574
Synonyms: cadmium ion membrane transport; transmembrane cadmium transport
Parent terms: is a cadmium ion transport; is a monoatomic cation transmembrane transport
